peptide receptor activity
Arabidopsis thaliana, Gene Ontology annotations

Combining with an extracellular or intracellular peptide to initiate a change in cell activity.

Identifier: GO:0001653
Parent terms: is a signaling receptor activity
Aspect: molecular function
Evidence codes: IBA biological aspect of ancestor; IDA direct assay; IEA electronic annotation; IGI genetic interaction; IMP mutant phenotype

Genes annotated directly (20):
- AT3G24240 (Leucine-rich repeat receptor-like protein kinase family protein): enables, IMP PMID:27001831; IMP PMID:27229311; IMP PMID:27229312; IGI with AT4G26540, AT5G48940, RGF1 PMID:36516421; 1 more
- PSY1R (Leucine-rich receptor-like protein kinase family protein): enables, IMP PMID:17989228; IEA
- AT4G26540 (Leucine-rich repeat receptor-like protein kinase family protein): enables, IMP PMID:27001831; IMP PMID:27229311; IMP PMID:27229312; IEA
- RGF1 (root meristem growth factor 1): enables, IGI with AT4G26540, AT5G48940, RGF1 PMID:36516421
- PSKR2 (phytosylfokine-alpha receptor 2): enables, IMP PMID:17989228
- AT1G34110 (Leucine-rich receptor-like protein kinase family protein): enables, IMP PMID:27229311; IMP PMID:27229312; IEA
- AT5G48940 (Leucine-rich repeat transmembrane protein kinase family protein): enables, IMP PMID:27001831; IMP PMID:27229311; IMP PMID:27229312; IGI with AT4G26540, AT5G48940, RGF1 PMID:36516421; 1 more
- PSKR1 (phytosulfokin receptor 1): enables, IDA PMID:16829587; IMP PMID:17989228; IEA
- CRN (Protein kinase superfamily protein): enables, IMP PMID:28607033
- RPN10 (regulatory particle non-ATPase 10): enables, IDA PMID:9442033
- AT1G33610 (Leucine-rich repeat (LRR) family protein): enables, IBA
- CLV2 (Leucine-rich repeat (LRR) family protein): enables, IMP PMID:28607033
- XIP1 (Leucine-rich repeat transmembrane protein kinase family protein): enables, IGI with AT1G72180 PMID:25324386
- PEPR1 (PEP1 receptor 1): enables, IDA PMID:16785433
- LRR XI-23 (Leucine-rich receptor-like protein kinase family protein): enables, IDA PMID:25188390; IEA
- AT4G08850 (Leucine-rich repeat receptor-like protein kinase family protein): enables, IMP PMID:34535661
- BAM3 (Leucine-rich receptor-like protein kinase family protein): enables, IMP PMID:23569225; IMP PMID:28607033
- AT5G56040 (Leucine-rich receptor-like protein kinase family protein): enables, IMP PMID:23910659; IMP PMID:27229311; IMP PMID:27229312; IEA
- AT2G25790 (Leucine-rich receptor-like protein kinase family protein): enables, IMP PMID:23910659; IBA
- AT1G72180 (Leucine-rich receptor-like protein kinase family protein): enables, IGI with XIP1 PMID:25324386
